ribosomal large subunit binding
Aspergillus nidulans FGSC A4, Gene Ontology annotations

Binding to a large ribosomal subunit.

Identifier: GO:0043023
Parent terms: is a ribosome binding
Aspect: molecular function
Evidence codes: IBA biological aspect of ancestor; IEA electronic annotation

Genes annotated directly (6):
- ANIA_01711 (ribosome-binding protein NMD3): enables, IBA; IEA
- ANIA_09437 (ubiquitin-protein ligase RKR1): enables, IBA
- ANIA_10170 (YchF/Obg family ATPase): enables, IEA
- ANIA_10205 (ribosome-recycling factor): enables, IBA
- ANIA_10769 (putative DUF814 domain protein): enables, IBA
- tif6: enables, IBA; IEA
